# positive regulation of dipeptide transmembrane transport

Organism: Bos taurus
Source: Gene Ontology annotations
Aspect: biological process
Evidence codes: ISS sequence or structural similarity

Any process that activates or increases the frequency, rate or extent of dipeptide transmembrane transport.

Genes annotated directly (1):
- CA2 (carbonic anhydrase 2): involved in, ISS

Identifier: GO:2001150
Synonyms: positive regulation of dipeptide membrane transport
Parent terms: is a positive regulation of transmembrane transport; is a positive regulation of dipeptide transport; is a regulation of dipeptide transmembrane transport
Regulates: positively regulates dipeptide transmembrane transport
